Organism: Homo sapiens
Source: Gene Ontology annotations
Aspect: molecular function
Evidence codes: EXP inferred from experiment; IBA biological aspect of ancestor; IDA direct assay; IEA electronic annotation

Genes annotated directly (2):
- VKORC1 (vitamin K epoxide reductase complex subunit 1): enables, EXP PMID:15879509; IDA PMID:16270630; EXP PMID:20978134; EXP PMID:22923610; 3 more
- VKORC1L1 (vitamin K epoxide reductase complex subunit 1L1): enables, EXP PMID:21367861; IDA PMID:21367861; EXP PMID:23928358; EXP PMID:24532791; 2 more

GO term: vitamin-K-epoxide reductase (warfarin-sensitive) activity
Catalysis of the reaction: phylloquinol + a protein with a disulfide bond = phylloquinone + a protein with reduced L-cysteine residues.
Identifier: GO:0047057
Parent terms: is a oxidoreductase activity, acting on CH or CH2 groups, disulfide as acceptor
